Organism: Gallus gallus
Source: Gene Ontology annotations
Aspect: cellular component
Evidence codes: IBA biological aspect of ancestor; IEA electronic annotation

Genes annotated directly (4):
- SUN1 (Sad1 and UNC84 domain containing 1): part of, IBA; IEA
- SYNE2 (spectrin repeat containing nuclear envelope protein 2): part of, IEA
- SUN2 (Sad1 and UNC84 domain containing 2): part of, IBA; IEA
- SYNE3 (spectrin repeat containing nuclear envelope family member): part of, IBA; IEA

Genes annotated directly: part of, IBA (15):
- LOC121109782 (SUN domain-containing protein 3-like)
- A0A8V0ZDX1
- LOC776146 (SUN domain-containing protein 3-like)
- LOC121106505 (sperm-associated antigen 4 protein-like)
- LOC770405 (SUN domain-containing protein 3-like)
- LOC121108352 (sperm-associated antigen 4 protein-like)
- LOC107055859 (SUN domain-containing protein 3-like)
- LOC107050168 (SUN domain-containing protein 3-like)
- A0A8V0XSA0
- LOC769743 (SUN domain-containing protein 3-like)
- LOC121112056 (sperm-associated antigen 4 protein-like)
- LOC101750973 (SUN domain-containing protein 3-like)
- LOC107055873 (SUN domain-containing protein 3-like)
- LOC101751416 (uncharacterized LOC101751416)
- LOC121109925 (SUN domain-containing protein 3-like)

GO term: meiotic nuclear membrane microtubule tethering complex
A nuclear membrane protein complex which connects the nuclear outer and inner membranes together, and links links the nuclear lumen to cytoplasmic microtubules during meiosis.
Identifier: GO:0034993
Synonyms: LINC complex; LInker of Nucleoskeleton and Cytoskeleton complex; SUN-KASH complex
Parent terms: is a nuclear membrane microtubule tethering complex; part of microtubule organizing center attachment site
